diakinesis region organization variant WBPhenotype:0001949
Caenorhabditis elegans, WormEnrichr library RNAi Phenotypes WormBase 2018

Set type: genes associated with a phenotype

Genes (35):
- hrpr-1 (RRM domain-containing protein)
- pars-1 (proline--tRNA ligase)
- hmgr-1 (3-hydroxy-3-methylglutaryl coenzyme A reductase)
- rike-1 (RING-type domain-containing protein)
- szy-4 (Suppressor of ZYg-1)
- tkr-3 (G-protein coupled receptors family 1 profile domain-containing protein)
- fib-1 (rRNA 2'-O-methyltransferase fibrillarin)
- cmd-1 (Calmodulin;EF-hand domain-containing protein)
- ned-8 (Ubiquitin-like protein NEDD8)
- cct-8 (CCT-theta;T-complex protein 1 subunit theta)
- smgl-1 (Neuroblastoma-amplified sequence)
- egl-45 (Eukaryotic translation initiation factor 3 subunit A)
- kin-19 (Casein kinase I isoform alpha)
- pigb-1 (Mannosyltransferase)
- copb-2 (putative coatomer subunit beta')
- eif-3.E (Eukaryotic translation initiation factor 3 subunit E)
- rpl-4 (Large ribosomal subunit protein uL4)
- cct-2 (T-complex protein 1 subunit beta)
- eif-3.D (Eukaryotic translation initiation factor 3 subunit D)
- rpc-2 (DNA-directed RNA polymerase subunit beta)
- vha-17 (V-type proton ATPase subunit e)
- Y57E12AL.6 (uncharacterized protein)
- csn-2 (COP9 signalosome complex subunit 2)
- cct-7 (T-complex protein 1 subunit eta)
- atad-3 (ATPase family AAA domain-containing protein 3)
- arf-1 (ADP-ribosylation factor 1-like 2)
- kars-1 (Lysine--tRNA ligase)
- C05C8.7 (mannose-6-phosphate isomerase)
- eef-2 (Elongation factor 2)
- nars-1 (Asparagine--tRNA ligase, cytoplasmic)
- rme-8 (J domain-containing protein)
- gld-2 (Poly(A) RNA polymerase gld-2;polynucleotide adenylyltransferase)
- lmn-1 (Lamin-1)
- eif-1 (SUI1 domain-containing protein)
- rars-1 (putative arginine--tRNA ligase, cytoplasmic)
